# negative regulation of lipid transport

Organism: Bos taurus
Source: Gene Ontology annotations
Aspect: biological process
Evidence codes: IEA electronic annotation

Any process that stops, prevents, or reduces the frequency, rate or extent of the directed movement of lipids into, out of or within a cell, or between cells, by means of some agent such as a transporter or pore.

Genes annotated directly (1):
- NR1H3 (nuclear receptor subfamily 1 group H member 3): involved in, IEA

Further genes annotated to more specific terms (11):
- GH1 (growth hormone 1)
- AKT1 (AKT serine/threonine kinase 1)
- MAPK3 (mitogen-activated protein kinase 3)
- APOA2 (apolipoprotein A2)
- KCNK9 (potassium two pore domain channel subfamily K member 9)
- SHH (sonic hedgehog signaling molecule)
- CRY2 (cryptochrome circadian regulator 2)
- APOC2 (apolipoprotein C2)
- THBS1 (thrombospondin 1)
- IRS2 (insulin receptor substrate 2)
- CRY1 (cryptochrome circadian regulator 1)

Identifier: GO:0032369
Synonyms: down regulation of lipid transport; down-regulation of lipid transport; downregulation of lipid transport
Parent terms: is a regulation of lipid transport; is a negative regulation of transport; is a negative regulation of lipid localization
Regulates: negatively regulates lipid transport
Child terms with annotated genes: negative regulation of sterol transport (4); negative regulation of fatty acid transport (3); negative regulation of steroid hormone secretion (3); negative regulation of testosterone secretion (1)
